positive regulation of synaptic plasticity
Sus scrofa, Gene Ontology annotations

A process that increases synaptic plasticity, the ability of synapses to change as circumstances require. They may alter function, such as increasing or decreasing their sensitivity, or they may increase or decrease in actual numbers.

Identifier: GO:0031915
Synonyms: up regulation of synaptic plasticity; up-regulation of synaptic plasticity; upregulation of synaptic plasticity
Parent terms: is a regulation of synaptic plasticity
Aspect: biological process
Evidence codes: IEA electronic annotation; ISS sequence or structural similarity

Genes annotated directly (4):
- CDC20 (cell division cycle 20): involved in, ISS
- CPLX2 (complexin 2): involved in, IEA
- EPHB2 (EPH receptor B2): involved in, IEA
- NEUROD2 (neuronal differentiation 2): involved in, IEA
